NONMMUG015781
Mus musculus, miEAA, NPInter mature

microRNAs (6):
mmu-miR-1197-3p, mmu-miR-299a-5p, mmu-miR-339-5p, mmu-miR-351-5p, mmu-miR-6367, mmu-miR-6394
